Organism: Candida albicans SC5314
Source: Candida Genome Database phenotype annotations

Genes whose perturbation gives this phenotype (8):
- PPH21 (phosphoprotein phosphatase 2A catalytic subunit): null, homozygous diploid, classical genetics PMID:41011426
- MIR1 (Mir1p): null, homozygous diploid, classical genetics, accumulates reactive oxygen species PMID:40083413
- PHO84 (phosphate transporter): null, homozygous diploid, classical genetics PMID:30059535
- YFH1 (ferroxidase): null, homozygous diploid, classical genetics PMID:15469520
- BIR1: null, homozygous diploid, classical genetics PMID:34197920
- SOD5 (Sod5p): null, homozygous diploid, classical genetics PMID:34289370; null, homozygous diploid, classical genetics, during infection of macrophages or dendritic cells; reversed by exogenous commercial bovine erythroc PMID:19019164
- ARF1 (Arf1p): null, homozygous diploid, classical genetics PMID:29603662
- GRP2 (Grp2p): null, homozygous diploid, classical genetics PMID:29017767

Phenotype: chemical compound accumulation: increased (reactive oxygen species)
Parent terms: is a chemical compound accumulation: increased
